Organism: Homo sapiens
Source: Gene Ontology annotations
Aspect: molecular function
Evidence codes: IBA biological aspect of ancestor; IDA direct assay; IEA electronic annotation

Genes annotated directly (6):
- BAZ1B (bromodomain adjacent to zinc finger domain 1B): enables, IBA
- CDK1: enables, IDA PMID:21871177; IBA; IEA
- CDK2: contributes to, IDA PMID:8692841
- HASPIN: enables, IEA
- HIPK4: enables, IEA
- MAP3K7: enables, IEA

Complexes and other annotated entities (1):
- Cyclin A2-CDK2 complex: enables, IDA PMID:8684460; IDA PMID:8876165

Further genes annotated to more specific terms (20):
PRKCB PKN1 DCAF1 RPS6KA5 PRKDC PRKCA RPS6KA4 CHEK1 JAK2 PRKACA PRKAA1 BUB1 ATM AURKB PKM ATR PRKAA2 VRK1 CDK9 DYRK1A

GO term: histone kinase activity
Catalysis of the transfer of a phosphate group to a histone.
Identifier: GO:0035173
Parent terms: is a protein kinase activity; is a histone modifying activity
Child terms with annotated genes: histone H1 kinase activity (3); histone H2A kinase activity (3); histone H3 kinase activity (11); histone H2B kinase activity (2); histone H2AX kinase activity (5)
